Perna viridis: curated Gene Ontology annotations
Source: UniProt-GOA
Evidence codes: ISS sequence or structural similarity

extracellular region (cellular component, GO:0005576)
- fp-1 (Foot protein 1 variant 2): located in, ISS

regulation of muscle contraction (biological process, GO:0006937)
- Q9GZ70 (Tropomyosin): involved in, ISS

protein homodimerization activity (molecular function, GO:0042803)
- Q9GZ70: enables, ISS
